Organism: Homo sapiens
Source: Enrichr library DisGeNET
Set type: genes associated with a disease
Resource: https://www.disgenet.org

Genes (28):
- AKT1 (AKT serine/threonine kinase 1)
- BRAF (B-Raf proto-oncogene, serine/threonine kinase)
- CD44 (CD44 molecule (IN blood group))
- CDK4 (cyclin dependent kinase 4)
- CHST11 (carbohydrate sulfotransferase 11)
- EGF (epidermal growth factor)
- ELN (elastin)
- EPHB2 (EPH receptor B2)
- HRAS (HRas proto-oncogene, GTPase)
- KRAS (KRas proto-oncogene, GTPase)
- MAP2K1 (mitogen-activated protein kinase kinase 1)
- MAP2K2 (mitogen-activated protein kinase kinase 2)
- MAP2K7 (mitogen-activated protein kinase kinase 7)
- MAPK1 (mitogen-activated protein kinase 1)
- MTG1 (mitochondrial ribosome associated GTPase 1)
- PIK3CA (phosphatidylinositol-4,5-bisphosphate 3-kinase catalytic subunit alpha)
- PIK3CB (phosphatidylinositol-4,5-bisphosphate 3-kinase catalytic subunit beta)
- PIK3CD (phosphatidylinositol-4,5-bisphosphate 3-kinase catalytic subunit delta)
- PIK3CG (phosphatidylinositol-4,5-bisphosphate 3-kinase catalytic subunit gamma)
- PLK4 (polo like kinase 4)
- PTPN11 (protein tyrosine phosphatase non-receptor type 11)
- RAF1 (Raf-1 proto-oncogene, serine/threonine kinase)
- RASA1 (RAS p21 protein activator 1)
- RGS6 (regulator of G protein signaling 6)
- SNAI2 (snail family transcriptional repressor 2)
- TP53 (tumor protein p53)
- VCAN (versican)
- ZHX2 (zinc fingers and homeoboxes 2)

Gene list: Costello syndrome (disorder)
